Steroid hormones
Homo sapiens, Harmonizome dataset Reactome Pathways 2014

Link: http://www.reactome.org/PathwayBrowser/#/R-HSA-209943
Set type: pathway

Genes (33):
AKR1B1, CGA, CUBN, CYP11A1, CYP11B1, CYP11B2, CYP17A1, CYP19A1, CYP21A2, CYP24A1, CYP27B1, CYP2R1, FDX1, FDX2, FDXR, GC, HSD11B1, HSD17B1, HSD17B12, HSD17B3, HSD3B1, HSD3B2, LGMN, LHB, LRP2,
POMC, SRD5A1, SRD5A2, SRD5A3, STAR, STARD4, STARD5, STARD6
